Immunoglobulin subtype
Caenorhabditis elegans, WormEnrichr library InterPro Domains 2019

Set type: genes whose proteins contain a domain or belong to a family

Genes (34):
ver-3 syg-1 igdb-2 ver-4 unc-89 zig-2 igdb-1 sax-3 unc-52 dig-1 rig-3 mig-6 syg-2 zig-4 sma-10 rig-4 zig-3 oig-4 unc-22 egl-15 zig-6 clr-1 zig-8 cam-1 zig-1
unc-5 dim-1 ptp-3 madd-4 ver-1 zig-5 pxn-1 rig-6 ttn-1
